PMC4762891-ncomms10717-s5.xlsx-Microglia Albright-Genes Up-Regulated In Activated Microglia Albright Et Al 2004
Homo sapiens, Enrichr library Rummagene signatures

Study: PMC4762891
Set type: gene sets mined from supplementary tables of open-access papers
Resource: https://rummagene.com/

Labelled up (792):
ALG3, ALK, CARD10, EIF4G1, SOCS1, CD14, SIPA1L1, RNASE6, ITGBL1, MRPL28, JAK3, TNC, H1-0, IGLL5, CEACAM7, NPTX1, BUB1, DCAF7, FMOD, CACNA1G, RGS2, TCOF1, IFT54, TYR, TRIM3,
SEPHS1, EPHA5, ZCCHC24, PRSS3, ASXL3, LY6G6C, TRPV6, IL7R, INSL3, ESRRG, IGFBP5, CXCL6, DENND4A, ASB4, CDC5L, CDK14, CLDN9, PDK1, ACKR5, THBS1, INTS9, NCF4, BAZ2A, TLE1, GRPEL1,
RAG1, CHEK2, CACNG3, CGB3, CFHR1, CXCL5, FN1, PRRC2B, ELAC2, FGFR2, CEACAM5, ENPP1, THBD, PSG9, TIAM1, WWTR1, SLC25A40, SLC8A1, PLPP3, ANPEP, PTH, CDH2, MYLK, RXRA, GFRA2,
GTF2A1, EIF4A3, CLCN2, RGS16, LRP4, RHOBTB1, KIF5B, TRH, RND2, PLA2G4A, PRDM2, CYLD, IGF1, ERBB3, DUSP5, ITGAV, ATP2B4, SRPK2, CSH1, GBP2, CASK, ELK1, RFC5, PDE4B, AMOT,
CGB7, DPYSL3, NOP16, LAIR1, SPIB, TBCD, UPK1A, SLC5A3, TOX3, TPM1, DNAJC3, BRCA1, RNASE1, IL33, PNN, PTPRS, CCL4, IL1B, ELK4, IL10RA, PPP2R3A, MYBL1, GLMN, CSF2RA, GABPB1,
FURIN, TMED7-TICAM2, OLR1, IL12RB1, RFTN1, FCMR, CIT, GPX3, CREM, KLF11, SIX1, ITGB3, CELA3A, PRKAB2, MMP12, GRM1, FOLR3, PDE6A, THBS2, BRD4, KRT20, RFPL4A, PTPRJ, MVK, FLNC,
FADS1, ZKSCAN5, SLC11A1, TYMP, CASR, ERC2, UBE2D3, CYP4A22, ADGRE5, MERTK, SMAD7, ARF6, GPT, IFRD2, HOXA3, SSBP1, CSH2, OTC, CD80, TRO, IQSEC3, UGT2B10, VPS4B, GAP43, RBM25,
CCN2, RSAD2, ELOA, VDR, RFPL1, GPR68, HMX1, RAD23A, ZFR2, AAMP, SMO, CAV1, AGFG1, CAV2, NOTCH4, MPO, SCRIB, KRT15, DAZ4, ATOSB, CRIM1, KCNJ15, PSG8, ACVR2B, BMP6,
AGPAT1, IDO1, HES2, PFN2, PTOV1, NLRP3, PSG1, TGM2, CGB1, LRRC41, CCL22, COL2A1, PLAUR, UGT2B17, CGB2, PGAP2, RAB31, MELTF, ARHGAP8, ADNP2, ZBED4, RAMP1, ZNF428, ENPP2, PAX3,
FKBP4, CHGB, COMMD4, SPR, THRB, MAX, TNNI3, CNGB1, IRF4, TLR2, CGB5, MT1X, ID3, IFNA2, DSC2, DKK1, FBP2, RGR, HMMR, RUNX1, CD44, DHCR24, DDX3X, LHB, FLT1,
MYL3, L3MBTL1, PHLDA2, MECOM, ELAVL4, CCL8, P2RY14, TIMP1, SGCE, PHLDA1, STARD5, FPR3, DLX2, LYN, MPZL1, IL6, EFNA5, SLC1A2, PTGS2, GCGR, ABCA2, GABRB1, SERPINE1, CSHL1, AKR1C2,
P2RY6, IFNA10, SRPX2, REL, CNR1, PAX2, F2R, GPR65, TAL1, ACSL4, H1-3, PAPPA, ENTPD5, RUVBL1, FCGR3A, COX6B1, ATRN, MALT1, PKMYT1, CR1L, S1PR1, MTCP1, SSTR3, PITPNB, HOXD9,
EPHX2, CCL1, CEMIP, ACHE, NDEL1, NPHS1, PTPN2, ARID1A, CCND1, FABP1, FGL2, NR4A3, FPR2, ITGB7, ZSWIM8, VEGFA, SRGN, NFAT5, UGT2B4, CCR2, GABRA6, PRPF4, TUSC3, CACNA2D1, SCG2,
MCCC2, IFNA21, RB1, GLB1L2, CR1, HK3, PHTF2, TP53I11, INPP4A, F3, PSG7, PRP4K, EIF4EBP1, S100B, CCL7, COL4A6, AKR1C1, MED24, PROCR, CBX2, AGR2, IHH, INHBA, TMED7, ENO3,
ETV5, CEP43, BRCA2, ARHGAP29, MFGE8, DNASE1L3, FSCN2, TPM2, IFNA14, GPX2, ADH1C, IRS2, IGFBP3, FMNL1, ABCC3, MFAP3, NHERF1, CCN1, RTN1, CYRIA, SGPL1, ZFP36, PDE4A, CALD1, TNFSF12-TNFSF13,
NR1D2, DAZ1, DFFA, IFNA8, TRIB2, RNASE2, FKBP1A, THBS4, FCGR2A, CD163, DENND2B, RBPMS, SATB1, PRPF6, SFPQ, MBOAT7, SH3GL1, RFPL4AL1, APEX1, BOLA2B, SUPT6H, CAMK2G, BNIP3, NAIP, FARS2,
BOLA2, ADGRE2, UBE2D2, SRGAP3, GBP1, SCO2, IL11, ZNF24, BID, CLCNKA, DDN, HES1, EIF4G3, RPP40, GATA1, ERCC8, GIMAP5, FUBP1, OSGEP, RAB35, CAMK1, HTR4, SLA, TIMP3, PLTP,
LAIR2, ST8SIA4, WT1, SPINK5, PAK5, CH25H, DENND3, FSTL3, GBP3, RER1, PDGFRA, LPAR1, PSEN1, REPS2, RFPL3, ABCB4, TGFA, MYO7A, RHOB, VHL, OAS1, SERPINA7, CD247, PSG3, CEACAM1,
CXCL3, TRAF2, CSF1R, UGT2B11, DDX51, UGT2B15, SMARCD1, SBF1, ITM2B, CEACAM6, DXO, PPP2R1B, VIPR2, ITGA9, ARID5A, EMP1, CXCL12, GAS6, PPP1R8, H2BC11, GFAP, GRB2, DUSP1, TRAM2, ZNF516,
ADH1A, CXCL2, ZIC3, H2BC13, ITPR3, UNC13A, GH1, MPDU1, IFNA17, SAMD14, SDC2, GLRX3, DHFR, ARHGAP5, LAS1L, CEBPD, CFI, S100A8, MUC5B, OR2B6, IFNA6, ALDH4A1, MYO1B, CASP9, PLOD2,
GM2A, PLS3, COL13A1, NID2, SMAD1, RRP12, CYP4A11, ETS2, RPE65, ART3, IQCJ-SCHIP1, GDI2, COL1A2, CITED1, WNT5A, PAPSS2, PRSS1, SERPINA1, CDC42, ID1, PPARA, NRTN, JMJD6, CD69, IL3RA,
HTR7, AGER, H2AC4, DAZ2, RASGRP3, NFRKB, CDS1, PIM1, CFLAR, CLPS, SNRPC, LAMB1, ZNF3, FCGR3B, CCL17, GUCA2A, CD302, IFI35, CALR, PSKH1, RGP1, PTAFR, MET, FILIP1L, SORL1,
PRSS3P2, GH2, IFNA7, AKAP10, CGB8, SLCO2B1, IGLL1, GNAO1, IFNA16, TMPRSS15, MMP7, HNF1B, DGKG, CALM1, ABCB8, CLCN3, FBLN2, SP100, ADH1B, RNASE3, CDC14A, IFNA13, AOAH, TMBIM6, CHN2,
IFNA1, SNAPC2, DUSP9, KLF1, HK2, TMEM47, SST, QSOX1, CDK16, FLT3LG, STAB1, RNF126, DHFR2, HIF1A, ZNF787, EPB41L3, NOAZFP, MIOS, ATN1, DLG5, MEGF9, CCL21, DRC3, NTRK3, STK17B,
EFNB1, VPS72, CCL4L2, BMPR2, CCL2, CRY2, POU2AF1, DUSP4, HMOX1, CGGBP1, E2F4, MAPT, H2AC8, UGT2B28, HBEGF, CLN5, TCTN3, C4B, CFH, ARMC6, NFATC4, SERPINE2, SLC16A3, BRME1, TXNIP,
SCG5, RAE1, FOLR2, RFPL2, IL1RN, GNAZ, SLC39A8, CORO1A, PDZRN3, ALDH1A2, ARID5B, RAPSN, SOD2, TLR5, TNFSF12, FGF4, RAB5A, CRX, LAMP3, NT5E, SLC15A1, MGAM, AOC2, MT2A, MEP1A,
PLSCR1, NMNAT2, ALOX5, FCGR2C, S100A9, PRODH, DRG1, RHOBTB3, PIP, PTX3, FOS, IL1RAP, CACNB2, MAOA, TAB2, RUNX3, PCNX1, PTPRZ1, IGFBP4, PIK3R3, TFRC, OLFML2B, GBX1, YIPF2, FCGR2B,
C4B_2, H1-2, BCL2L1, MCM3, IFNA5, PLEC, GNS, CD4, ARHGEF1, AKR1C3, C1S, MAP1B, SFI1, CTSW, MAP1A, DAZL, NFIB, PSG4, CCL4L1, WEE1, PTPN1, DECR1, LMAN1, PTPN7, CLCNKB,
PFDN1, STK4, CTNNB1, ARL4C, TK1, GCH1, MMP9, NPHP1, PRKD3, SLC31A2, SVIL, MAP3K8, PTPN22, PTPRO, IFNA4, OVOL3, ALOX15, SRC, PCGF1, BUD23, PHF20, FZR1, MLLT11, COL17A1, LECT2,
NFIC, TTLL1, EML1, ZMYND11, CFHR2, FAT1, CELA3B, FOXC1, ALOX5AP, PDPN, KLHDC3, SRD5A1, MYB, CRYAB, BCL10, TSPYL2, ERGIC3, RAB33A, VAPB, HUWE1, CDK8, CD40LG, FRAT2, IER3, PPEF2,
CXCL1, AKR1C4, TCF7L2, LTB, PSG6, DCX, SKIL, VAMP5, GNA13, POLA2, F13A1, JUNB, ASCL1, DAZ3, ADTRP, NCAN, TNFRSF8, GEM, FKBP1C, SUOX, PRKACA, UGT2B7, CDH11, RPA3, ERF,
SERPINB8, ROS1, TFEB, CLK2, IL17RA, GDPD5, WDR73, PRSS2, CCL20, IRF8, PDK3, ARR3, TGFBI, C4A, HSPG2, SURF2, PTGER3
